# cardiomyopathy, hypertrophic, familial

Organism: Homo sapiens
Source: Harmonizome dataset GAD Gene-Disease Associations
Set type: disease
Association: gene-disease associations curated from genetic association studies
Measurement: genetic association by data aggregation from genome-wide association and other genetic association studies

Genes (7):
CALM3, ACE, TNNI3, AGTR1, CYP11B2, CMA1, MYOZ2
